# septum digestion after cytokinesis

Organism: Candida dubliniensis CD36
Source: Gene Ontology annotations
Aspect: biological process
Evidence codes: IEA electronic annotation

The process of physically separating the septal cell wall material by enzymatic digestion, that occurs after daughter cells are separated by cytokinesis.

Genes annotated directly (3):
- CD36_03260 (putative serine/threonine protein kinase): acts upstream of or within, IEA
- CD36_54200 (ESCRT-II subunit protein): acts upstream of or within, IEA
- RCY1 (Rcy1p): acts upstream of or within, IEA

Further genes annotated to more specific terms (1):
- ENG1 (endo-1,3(4)-beta-glucanase)

Identifier: GO:0000920
Synonyms: cell separation following cytokinesis
Parent terms: is a cellular process; part of cell division
Child terms with annotated genes: primary cell septum disassembly (1)
